# phenylalanine-tRNA ligase complex

Organism: Danio rerio
Source: Gene Ontology annotations
Aspect: cellular component
Evidence codes: IBA biological aspect of ancestor; ISS sequence or structural similarity

An enzyme complex that catalyzes the ligation of phenylalanine to tRNA(Phe), forming L-phenylalanyl-tRNA(Phe).

Genes annotated directly (1):
- farsa (phenylalanyl-tRNA synthetase subunit alpha): part of, ISS; IBA

Identifier: GO:0009328
Parent terms: is a catalytic complex; part of cytoplasm
